Organism: Homo sapiens
Source: Rat Genome Database disease ontology annotations
Evidence codes: IAGP association of genotype and phenotype

Genes annotated directly (2):
- REST (RE1 silencing transcription factor): IAGP from ClinVar PMID:28492532
- SOS1 (SOS Ras/Rac guanine nucleotide exchange factor 1): IAGP from ClinVar; IAGP from OMIM; IAGP from ClinVar PMID:10675333; 15 more

Disease: gingival fibromatosis 1
A gingival fibromatosis that has material basis in heterozygous mutation in the SOS1 gene on chromosome 2p22.
Identifier: DOID:0070771
Synonyms: GGF1; GINGF; GINGF1; gingival fibromatosis, type 1; hereditary gingival fibromatosis 1; HGF
Parent terms: is a autosomal dominant disease; is a gingival fibromatosis
